# positive regulation of cell cycle G2/M phase transition

Organism: Saccharomyces cerevisiae S288C
Source: Gene Ontology annotations
Aspect: biological process
Evidence codes: IEA electronic annotation

Any signaling pathway that activates or increases the activity of a cell cycle cyclin-dependent protein kinase to modulate the switch from G2 phase to M phase of the cell cycle.

Genes annotated directly (1):
- MIH1 (putative tyrosine protein phosphatase MIH1): involved in, IEA

Further genes annotated to more specific terms (3):
- CDC55 (protein phosphatase 2A regulatory subunit CDC55)
- ZDS1 (Zds1p)
- ZDS2 (Zds2p)

Identifier: GO:1902751
Synonyms: up regulation of cell cycle G2/M phase transition; up-regulation of cell cycle G2/M phase transition; upregulation of cell cycle G2/M phase transition
Parent terms: is a positive regulation of cell cycle phase transition; is a regulation of cell cycle G2/M phase transition
Regulates: positively regulates cell cycle G2/M phase transition
Child terms with annotated genes: positive regulation of G2/M transition of mitotic cell cycle (4); positive regulation of G2/MI transition of meiotic cell cycle (1)
